# GOLGA2

Organism: Homo sapiens
Source: Enrichr library BioPlex 2017
Set type: proteins that physically interact with the named protein or belong to its complex
Resource: http://bioplex.hms.harvard.edu/

Genes (16):
STK25 RASSF8 SPICE1 TRIM44 NEFM LONRF1 ASAP3 STX7 RHPN1 MAGEB10 GORASP1 STX12 GORASP2 TEX35 IL4R DKK3
